Gene list: Acute Lung Injury
Species: Homo sapiens
Database: Harmonizome dataset CTD Gene-Disease Associations
Description: Acute lung injury (ALI) is a diffuse heterogeneous lung injury characterized by hypoxemia, non cardiogenic pulmonary edema, low lung compliance and widespread capillary leakage. ALI is caused by any stimulus of local or systemic inflammation, principally sepsis. (Experimental Factor Ontology, EFO_0004610)
Link: http://ctdbase.org/detail.go?type=disease&acc=MESH:D055371
Set type: disease
Association: gene-disease associations by manual literature curation
Measurement: association by literature curation

Genes (575):
APOA1, IL33R, ASCL1, ICAM1, TGFB1, VIP, TXN, FASLG, TFF1, TFF2, EDN1, MYLK, FAS, ACVR1, PPARG, CAT, TNF, IL6, IL1B, CXCL8, NOS2, MMP9, CCL2, HMOX1, MPO,
CCL3, CXCL1, MAPK3, MAPK1, CASP3, JUN, SOD2, NFKBIA, IFNG, BAX, PTGS2, TIMP1, FOS, MMP2, RELA, HSPA5, NOS3, IL10, CXCL10, SERPINE1, CXCL2, IL12B, DDIT3, COL1A1, VCAM1,
CCL11, IL4, BCL2, IL1A, CASP9, NFKB1, PARP1, SOD1, GSR, AKT1, SFTPA1, SELP, CSF2, TLR4, TP53, MYC, CD86, HSPA1A, MAPK8, NFE2L2, CDKN1A, CCL4, VEGFA, ATF3, IL18,
CAV1, EGFR, SFTPB, SPP1, CASP7, NQO1, MMP1, JUNB, IL5, PLAT, STAT1, CCL5, PCNA, ARG1, DUSP1, IL13, ALB, ANXA5, FTH1, ANGPTL4, GADD45A, PPARA, MMP13, LCN2, CYCS,
LITAF, CLU, CREB1, CCND1, GCLC, EGR1, STAT3, MMP3, LEP, PDGFB, IGF1, CDKN1B, ABCA1, TLR2, BIRC3, HSF1, TNFRSF1A, MGST1, COL3A1, GPX3, NDRG1, SELE, GSTM1, APOE, F3,
CAPN1, FGF2, CTSB, HMGB1, CEBPB, CH25H, CD14, IL2, CYP1A1, MDM2, MIF, PECAM1, SPHK1, CCL20, BNIP3, AGT, CD40, S100A8, MAPK9, MT1A, IGFBP3, HSPD1, CYP2E1, CCN1, MAPK14,
CCN2, GAPDH, CYP11A1, ABCC3, GPX1, NCF1, IKBKB, ARG2, XBP1, IL12A, ATF4, BCL2L1, ACTB, MUC5AC, VCL, CD44, AQP3, GSTP1, TIMP2, BIRC5, FASN, TAC1, GSTA1, HSPB1, IRF1,
CYP7A1, POR, ALDH2, S100A9, ABCB1, CASP1, BID, CD83, ALOX5, TIMP3, ATF6, ABCC2, GCLM, TNFRSF11B, SMAD3, RHOA, IL17A, THBD, FN1, CHUK, TGFA, SAA3P, GADD45B, BDNF, HSPA8,
FST, SRXN1, HIF1A, CD36, GDF15, G6PD, HSPA1B, GJA1, CD80, LIF, GSK3B, TFRC, PCK1, CXCR4, ENO1, SFTPD, PLAUR, NOX4, ALDH1A1, ID2, UGT1A6, LYN, C3, SCARB1, TF,
CSF1R, INHBA, LPL, TNFSF10, MMP14, FOSL1, SCD, COL1A2, SOD3, BMP2, CXCL12, ACTA2, CP, PTGS1, LBP, IGFBP5, TJP1, AGER, F2, CREBBP, NOS1, CASP8, NR4A1, HMGCR, HBEGF,
PDGFRB, TXNRD1, HSPA9, MT2A, CXCL3, RXRA, SIRT1, TNFAIP3, GLUL, LDLR, APP, GSTM2, IFNB1, MMP7, PTK2, THBS1, ANXA2, CYBA, ADM, CYBB, RAC1, MAP2K1, FOSL2, CCNG1, NPPB,
ABCC1, PRDX1, BIRC2, CKS2, IER3, IL6ST, IRS1, PON1, CSF1, TRAF6, BAD, CD8A, ANXA1, MAP2K6, PPP1R15A, ATP5F1B, SLC2A4, CTNNB1, SERPINB2, CCL17, CXCL5, TGFB3, ODC1, STAR, HDAC1,
E2F1, HGF, PLIN2, G0S2, ABCG2, MAPT, TNFRSF1B, TH, OCLN, CDH1, GPT, NR3C1, LHB, COL5A1, UCP2, CDKN1C, RPS6KB1, SERPINA3, ITGB2, CASP4, AQP1, FLT1, RB1, GNAS, GFAP,
TPM1, PLAU, FOXO3, ABCC4, CYP1A2, TAP2, ENTPD1, PRDX2, PDK4, SDC2, ETS2, CCL7, GADD45G, KLF6, RAF1, EDNRA, ADRB2, TGIF1, KDR, MTOR, COMT, STAT5A, HSD11B1, MYL2, MAFF,
CALCA, LTA, RGS4, CASP6, INS, NFKB2, CRP, CDK1, NGF, CCR5, APAF1, EPO, SLC2A1, MKI67, EPHX2, PFKFB3, CFTR, TRPA1, JAK2, IDO1, SOX9, HK2, TGM2, ID1, CRH,
CFLAR, NR4A3, CSF3, NPPA, CYP2F1, ACO1, IL1R2, IRS2, CASP10, CTF1, SESN2, MCL1, P4HB, SREBF1, PHGDH, IRAK2, OTC, PLA1A, TGFB2, VDAC1, S100B, XIAP, MT-CO1, MYD88, HSP90B1,
VDR, PPARGC1A, ADIPOQ, MAP3K5, FZD2, PTGES, SGK1, SNCA, FABP5, RAMP2, TNFAIP6, TTR, SFTPC, SIRPA, DDC, TSPO, GHR, GCK, KRAS, IGFBP1, GSTM3, CCNB1, DIABLO, CPT1A, CYP1B1,
HNF4A, CCNE1, ELOVL6, GSN, CCR2, BHLHE40, KLF4, PMAIP1, IL2RA, FOXO1, ERCC1, DDIT4, ATF2, FABP4, PDGFRA, CCKBR, TLR3, CTSD, NR1H3, IFRD1, B2M, SQSTM1, CPS1, NAMPT, PRDX6,
AIFM1, HSP90AA1, NR1I3, SMAD1, ACADM, EIF2AK3, PRKCD, NOTCH1, ZFP36, HSPE1, EIF1AX, INSR, IL4R, PLTP, ELN, FMO1, BGLAP, GCH1, F2R, OGDH, TAGLN, IL3, SLC22A8, CTSL, CEBPA,
UCP3, BMP6, MAP2K3, SLC2A2, HMOX2, MUC1, HSPA1L, TXN2, ACACB, G6PC1, SPTAN1, PF4, DBP, PRKCA, JUND, AGTR2, SRC, LGALS3, PIK3R1, ANPEP, EGLN3, GSTT1, GSTA3, FSHB, TBX21,
GCGR, TNFSF11, PLA2G4A, AKAP12, SYP, PLA2G7, ITGB1, CSTB, PROS1, GPX2, KLF2, EIF5, FKBP4, GBP2, ADCY6, CALCRL, FETUB, CXCL16, VIM, XDH, FABP1, GNB2, S1PR3, GPAM, BCL2L11,
KEAP1, HPRT1, GH1, RELB, HRAS, SLC6A12, ARAF, TACR1, TFAM, CFB, ASS1, IGF2, ITGAM, CCNB2, CCND3, XRCC1, SELENBP1, FYN, CD28, LTC4S, CCR6, TUBA1A, AKT2, CAPN2, VEGFC,
TAT, AR, ALDOC, EDNRB, HAMP, CHEK2, CLCA1, SAA2, CYP3A4, LTBR, DUSP5, ABCG1, IL11, HSPA2, EP300, DKK1, EI24, SCGB1A1, BLNK, CDK4, SOCS3, LDHB, NR1D1, SOCS2, KIT
